Organism: Xenopus tropicalis
Source: Alliance of Genome Resources disease annotations
Evidence codes: IEA electronic annotation

Associated genes (1):
- dlg3 (discs, large homolog 3): implicated via orthology, IEA based on DLG3 (Hsa)

Disease: non-syndromic X-linked intellectual disability 90
A non-syndromic X-linked intellectual disability characterized by moderate to severe intellectual disability that has material basis in hemizygous mutation in the DLG3 gene on chromosome Xq13.1.
Identifier: DOID:0112041
Synonyms: DLG3-RELATED CONDITION; DLG3-related disorder; INTELLECTUAL DISABILITY, X-LINKED 90; MRX90; XLID90; X-linked intellectual developmental disorder 90
Parent terms: is a non-syndromic X-linked intellectual disability; is a X-linked recessive disease
